Gene list: PMC8200445-JCSM-12-629-s002.xlsx-RET Vs disuse-Unnamed 31 RET
Species: Homo sapiens
Database: Enrichr library Rummagene kinases
Study: PMC8200445
Set type: gene sets mined from supplementary tables of open-access papers
Resource: https://rummagene.com/

Genes (56):
ABTB2 AKAP1 ASF1A BIN1 COQ9 COX6C DESI2 ECH1 ESR1 GLRB GRPEL1 HOXB2 HSDL2 HSPA4L INSIG2 ISCA1 KYAT1 LDB3 MAP2K4 MCRS1 MFN2 MMACHC MRPS18B MTIF2 MYL1
NDUFS2 ORC4 PFKFB4 PKIA POLR2I PPID PYY PYY3 RAD17 RASGRP3 RPS6KA2 SAMD14 SDHC SKP2 SLC25A46 SLC37A4 SLC4A4 SMIM8 SNX3 SORD STAU2 SUPT20H TFDP1 TFDP3 TSFM
TXN2 UQCRC2 UQCRQ VDAC2 VGF VSNL1
